Gene list: nuclear lumen
Species: Homo sapiens
Database: Harmonizome dataset COMPARTMENTS Text-mining Protein Localization Evidence Scores
Description: The volume enclosed by the nuclear inner membrane. (Gene Ontology, GO_0031981)
Set type: cellular component
Association: protein-cellular component associations from automated text-mining of biomedical literature
Measurement: association by text-mining

Genes (1383):
PML, CDK9, FBLL1, NUCLEOLIN, NPM1, CCNT1, COIL, TP53, SP100, LMNA, MARS1, SRSF2, RAD51, DAXX, H3-3B, H3-3A, H3-7, PCNA, HEXIM1, FANCD2, MCM2, MCM7, HDAC9, ATM, CDC45,
UBTF, CBS, CDC6, TERF1, HDAC1, SYCP3, TOP1, EMD, NSMF, MLH1, TRIM21, RPA2, POLI, FANCA, LMNB1, MDM2, TINF2, SPO11, WRN, HNRNPC, CHEK1, HNRNPDL, CDK8, SUPT5H, BRCA2,
POT1, LMNB2, SATB1, BRCA1, BRD4, H2AX, STN1, H4C3, H4C2, H4C1, H4C6, H4C5, H4C4, H4C12, H4C11, H4C9, H4C8, H4C15, H4C14, H4C13, H4C16, CDKN2A, RAD52, SMN2, RPA1,
SETD1A, CDC14A, CHD4, FANCC, TAT, NPB, TARBP2, MTA1, CDK2, RFC4, NUMA1, HSPA4, CDT1, REM2, XPO1, RFC1, RARA, RFC3, RFC5, SYCP1, RFC2, GMNN, KAT2B, RTF1, LBR,
ATR, HNRNPU, H2BC26, XPA, H2BC18, H2BC5, H2BC9, H2BC7, H2BC4, H2BC1, SUMO2, SUMO3, CPSF3, BCL6, PRKN, MRE11, TAF8, FANCI, TBP, CPSF1, EZH2, ELOB, RNASE1, MTA2, ZBTB16,
MATR3, CUL5, FANCM, MED12, SYP, RAD9A, ENO2, SUPT4H1, NCAM1, SIN3A, GINS4, ZEB1, PRKDC, HDAC3, HDAC2, ATRIP, ELOA, SMN1, CDC73, FANCF, MED1, ZMPSTE24, TOPBP1, CREBBP, ATRX,
SAFB, CTR9, TERT, SUZ12, ESR1, SMARCA4, MED13, MSH4, CUL2, RAD17, RAD50, CD34, FBXO17, CSTF2, SETD2, GTF2B, SARS1, LGALS4, TRRAP, MYC, CDK1, KRT7, JAG2, CD68, KRT20,
ZKSCAN7, SMARCA2, CD5, MED23, AFF4, ELL, ATXN7, FANCE, ZEB2, NHP2, FANCL, DNTT, KAT5, SUMO1, PARP1, AR, LEO1, CDK7, CCNC, ELOC, DNA2, MMUT, H2AC20, H2AC18, H2AC19,
CDH1, CSTF3, SRSF1, CSN1S1, CCND1, FUT3, DKC1, CTSS, CCNT2, SMC3, HNRNPA1, SUPT6H, CD79A, VHL, BRIP1, CASK, CDKN1A, CD4, RBBP4, PSPC1, LARP7, MED19, FEN1, RBX1, SYCP2,
STAG3, WDR5, MTA3, MLANA, H2AB2, RCOR1, BANF1, YY1, NUP153, CDC7, FOS, SNRNP70, NCOR1, MACROH2A2, CASP3, HEXIM2, SMC1B, MCM6, RNASEH2A, H2AJ, H2AC14, H2AC7, H2AC17, H2AC12, H2AC11,
CCNK, NOP10, MACROH2A1, H2AC8, H2AC4, MYBBP1A, H2AZ2, H2AB1, WDHD1, HUS1, SAP30, SSRP1, NONO, DNAH8, NOP53, NR3C1, ERBB2, MYB, RNF4, ALK, EXO1, RB1, HIPK2, MED26, PRIM1,
CPSF2, TOP3A, SATB2, MCM10, LIG1, MSL2, NOP58, RPA3, MCM3, MSH2, XRCC6, RUNX1, FUT4, NXF1, MXD4, RECQL4, DDX20, PALB2, MED15, CTBP1, KDM1A, ZNF222, TPR, MCM4, USP7,
FAAP24, DMC1, RMI1, ZNF135, KLK3, ZFPM1, MUS81, SENP3, BCL6B, SENP1, RAD21, RO60, ZNF629, ZNF569, ZNF763, ZNF501, ASH2L, SGF29, CD7, TIPIN, ZNF44, CTCF, DBF4, MXI1, NOP56,
MCM5, NUP98, PIAS1, SSB, NPAT, EWSR1, MED16, INS, NELFB, ACP3, WDR82, ZNF436, TOP2B, CTC1, SUV39H1, LEMD3, CHGA, BAX, NOP2, PIAS4, DDX19B, CDK4, JUN, AFP, HBA1,
MSH5, PTPRC, EBNA1BP2, HBA2, MKI67, NOTCH1, ARID3A, MLLT1, CBX5, PCF11, MECP2, CLK1, TERF2, ERCC1, ELL2, ERCC5, SP140, POLR2A, NANOG, SLX4, HEY1, SUDS3, DICER1, RRN3, CD19,
HRAS, PNN, CSTF1, HLA-DRB1, BLM, HFM1, GNL3L, PLK1, CALM3, CALM2, XPC, CALM1, RUNX1T1, NELFA, KMT2B, ALB, RAD18, AIRE, BMI1, DNMT3B, ZNF384, HORMAD1, HDAC4, RUVBL2, FBXW7,
PES1, HSF1, RECQL, GLB1, DRAP1, RMI2, BBOX1, GFI1B, MED31, SLBP, AKAP8, SYCE2, LYZ, SYCE1, CUX1, ERCC4, MYOD1, ZNF346, CLSPN, SAP18, ALPP, KHDRBS1, ALPG, ALPL, PGR,
ANG, AFF1, RUNX2, DDB1, EP400, SUN1, CIZ1, POMC, SMARCAL1, PAX2, MCM8, YEATS4, TADA3, WT1, PRC1, TADA2A, GEMIN4, KAT7, PTHLH, POLR1A, ISYNA1, CDK19, F8, MED14, MEPCE,
MED6, TRIM24, HSP90AA1, ZBTB7A, PURB, PTBP1, KRT5, HSPA8, GEN1, RPL11, AKT1, SNAI1, FANCG, MGAM, TGFB1, RPA4, GATAD2B, SIRT1, TICAM2, TG, MAPT, REC8, CASP6, RPL5, HEY2,
DDX47, RNPS1, AMACR, LSM11, MYOG, CBFA2T3, MEN1, CD33, ODC1, DDX5, MYCL, STRA8, HIC1, MRGBP, BCL11B, SURF6, MLH3, BANP, RAE1, MND1, CD38, CHD3, CISH, MED8, RANGAP1,
U2AF2, SALL4, MBD3, MCRS1, TENT4A, SNW1, UBE2H, MED13L, GTF2H4, PHF21A, LIG4, GFAP, ZNF74, FAAP100, GFI1, AICDA, CENPS, SETDB1, SERPINB6, CCND3, PHAX, MSL3, EIF6, DHFR, NXF3,
GSTA3, TRIM27, HNRNPA2B1, CASP8AP2, CCNL1, GSTA4, GSTA2, MED17, NABP2, SAP30L, CTSK, SBDS, GSTA1, TLE1, NOLC1, TFE3, TEX12, DMAP1, CDX2, BCLAF1, ESPL1, CREB1, BAZ2A, RBPJ, SPSB3,
MYCN, WDR12, NRAS, PAX5, CLOCK, TREX2, BOP1, REST, NOL7, TLE2, PSME3, RNMT, PRM1, HNRNPK, SCX, NXF2B, NXF2, NPAS4, HES3, WRAP53, STAT3, RING1, NUP214, NF1, TNF,
B3GAT1, KAT2A, DHX9, ISG20, P3H4, ZNF331, ATXN1, DMWD, SKI, PHF19, ITGA2, USP22, CDK11A, SYMPK, TRIM28, UTP4, H2AZ1, CCNB1, SENP5, SMARCA5, MIB1, MAMLD1, PPARG, RBBP5, EED,
GNL3, SETD1B, TCEA1, BIRC5, ATXN7L3, MED21, MED29, PLAT, NGF, HELQ, PIAS3, DNMT1, ZNF638, KRAS, CALB2, MED24, PIAS2, DDX56, UBE2I, HINFP, DEDD, SKP1, MED10, IFNA1, TOPORS,
HNMT, HORMAD2, HDAC5, MX1, PDCD11, THRAP3, TNP2, SRC, NMD3, CPSF6, DNASE1, DYRK1A, NOL6, VDR, ARID4A, EGFR, CTSB, PABPN1, PTH, RPP38, BOLL, CXXC1, OGT, ACTG1, HES5,
PINX1, ASXL1, SOX2, FAN1, NBN, PTPA, SSX1, CTSL, ZNF239, ZNF233, MED7, AFF2, BRD2, SNAI2, LSM10, EEF1G, ACTB, CALCOCO2, DDX1, SAFB2, CTBP2, HES6, SMARCA1, FGF2, LGALS1,
POP4, ANXA5, FUS, NUTF2, CD22, MED25, CCND2, E2F4, CARM1, CNN1, RNF8, HOXA9, CALCA, TAF10, NCOR2, ALKBH5, PPP1CA, SST, NPRL3, SIN3B, GCG, RECQL5, NOM1, CCNL2, PHF1,
KRT8, SNU13, CBX1, DNMT3A, AURKB, TMEM54, BACH2, PIP, TICRR, CCNH, AFF3, FLVCR2, MNT, BCOR, SRCAP, UTP18, PRM2, MEI1, SPATA22, DR1, AKAP8L, TLE5, HTT, IFI16, RAD54B,
MED30, MCM9, GATAD2A, SRSF3, CHD1, HSPA2, EIF4E, CDKN2AIP, TIMELESS, CASP8, PTEN, DHX15, NSMCE2, GPR148, YBX1, STRAP, RNF168, RBBP8, HNRNPL, BCL2L1, HSPE1, ELP3, NUP93, POU5F1, SMC1A,
HOXD9, ING4, NUP50P1, MTDH, RPS6, SALL1, SERTAD3, MAGOHB, NXT1, GADD45A, TADA2B, ZPR1, HSPG2, SNRPD2, ERVW-1, MTF2, MAGOH, CENPB, PIF1, ZBTB4, WDR46, LRWD1, POLR1G, SRPK1, EBF1,
SNAI3, TIA1, DROSHA, MPO, TTF1, NFAT5, DPY30, SSU72, MED28, SMC5, RELA, BARD1, NCOA1, NPM2, NKX2-1, TGIF2, WNT10A, STRA13, SIRT7, SFPQ, BCR, BRWD1, RBSN, MNX1, KLF10,
MAX, RRS1, REM1, ORC3, RABL6, MLF1, SRY, SART3, TRIP13, DNAJB1, SLK, EGR1, MYEF2, ENY2, GEMIN5, KMT2A, PDGFRA, ETS1, NCOA2, IL2, MAML1, TCOF1, TNPO1, PRMT1, NAT10,
MTOR, FRG1, RARS1, CDK2AP1, PPAN, MBD3L1, MBD2, ETV6, MAFG, TDP2, SKIC8, SETD7, PELP1, YTHDC1, RBM14, INO80B, TCERG1, CDC25A, CTCFL, CENPF, MECOM, SMAD2, NUP107, NUP62, GTF3C1,
NUP50, CUL4A, ING1, CUL1, MED27, ING3, ANK1, PRPF19, HIF1A, TRH, RBMY1B, HIPK3, MBNL2, MSX1, PCCA, KMT5A, CENPC, RAVER1, REV1, CIITA, USPL1, MAP2, CCNA2, SRSF9, CKAP2,
PPP1R10, PKM, E2F7, MAF, CTLA4, BTAF1, CTSH, SNIP1, PRMT2, POU5F1B, TWIST1, TAF1L, IL6, PRPF38A, HNRNPM, MED9, RPAP2, SLC6A4, USP28, APBB1, HIC2, NBPF1, EGLN2, EZH1, UBE2S,
POLR2F, RPL22, CCNA1, BCAS2, FOXG1, BCKDHB, CENPV, UBE2K, UNG, PHB1, GEMIN6, TARDBP, CSNK2A1, MSH3, HMGA1, AEBP2, KAT14, SYCP2L, RRM1, SREBF1, INCENP, RRM2, POLR2G, BGLAP, XRCC3,
SPIN1, HMBOX1, HIPK1, ASF1A, REXO4, GLI1, MCMBP, NME1-NME2, TCEA2, SINHCAF, NASP, PRMT5, HMGB3, TBX2, CSTB, UTP20, RNF212, CEBPD, FOXP1, ME3, NEIL3, MXD1, UBR2, TCL1A, LEF1,
RNGTT, ASPSCR1, BRMS1, DDX21, CBX3, LGALS3, STX8, SSBP1, PAX8, ANKLE1, BRMS1L, RPS19, FTL, ABT1, TSPYL1, RPS9, PLK4, PPP1CB, MBIP, PTMS, POLL, IFNB1, CASP9, MORC3, ACIN1,
NR5A1, AGPAT2, WDR83, TLE4, RTEL1, KMT2E, KRT14, TAF6, NOAZFP, EP300, ATAD5, NOC3L, XRCC4, HMGB1, PRL, USP36, PHF6, USP1, CALR, ZHX2, CTNNBL1, FGFR1, FTH1, WTAP, ISG20L2,
PPP1CC, SKIL, RAN, PCGF2, G2E3, STAT2, ELOA2, ZNF350, NYNRIN, IGF1, NAB2, UBE2T, BCL2, TAF7, SIM2, RBMY1J, IL1B, CD163, MAML2, PKLR, NR1D2, SIAH1, EXOSC5, DES, PA2G4,
TSPO, TSPYL2, SYNE3, FH, MB, NSUN2, TFIP11, MAML3, JARID2, ZNF512, PBX1, MAEA, PIWIL1, RLIM, PSIP1, SGPL1, N4BP1, WDR43, CPSF4, HOXA2, LRRC41, EML1, REV3L, RAD23B, SNRPD1,
NXF5, HTN3, STK35, CD44, FGF1, HCFC1, LIG3, GUSB, TBX3, PARG, RNASEH1, BCL11A, INTS6, G6PD, RFWD3, CDC34, MLLT3, SNRNP200, PHF2, TH, AGO1, EME1, MPG, SRF, PRP4K,
MEF2C, FANCB, MAP1LC3B2, MDC1, STAT1, SMAD3, PRCC, GPS2, CRX, SMARCB1, KLF4, MYBL2, CERKL, COMMD1, MANF, RPL34, ACTR8, SOX9, EIF4A3, PMS1, PQBP1, MBD3L2, SKP2, ANKS1B, TMEM11,
RIOX2, NPM3, KLF16, MAG, RUVBL1, UBE2B, VBP1, RPAIN, LMO2, RPL7A, INTS9, TCF3, ST3GAL1, CCNE1, PLAG1, ELP4, UTP15, TENT4B, POLD1, PAX7, PRR14, C1D, RRAD, RBM4, BMS1,
MBNL1, KDM5A, CA4, CST3, GEMIN7, MUC1, IRF1, XRCC1, DDX39A, NES, HNRNPUL1, MED18, HBZ, INTS11, NME2, TNKS, RBBP6, ZFP1, NCOA6, FN1, GNRH1, HLTF, DOT1L, CEACAM3, CASP2,
ID2, TUG1, HNF4A, SUPT20H, TEX11, GMCL1, MEAF6, PPY, GMIP, HEYL, WARS1, ST6GALNAC3, GRN, DNAJA1, SRRT, NIPBL, SIRT2, BSCL2, ING2, HELB, DUX4L8, ETV4, TAGLN, TMBIM4, RNF31,
NUP155, RANBP2, SRRM2, IGKV3-20, RRP1B, LDB1, PHACTR3, FETUB, GGNBP1, FOXN3, UTP6, TCF12, MBP, UBE2M, ZSCAN4, KLF1, PCLAF, ATXN3, FOXP4, DEK, MSH6, HBP1, SSBP3, L3MBTL1, TAF1,
HLA-DPB1, SMC2, SERPINB3, CLK3, SENP7, SUB1, NUTM1, GNL1, GTPBP4, SS18, DUX4L6, ERCC2, TFF1, LCP2, MPZL2, MSX2, F2, UBA2, PIN1, NEUROG2, VEGFA, POLR2I, JAK2, PSMD14, FXR1,
SOD2, YAF2, WBP4, ZNF451, ZNF200, MYF5, E2F8, RCE1, HSF2, VRK1, NKX2-2, WDR20, MAP4K5, PNISR, MARCHF7, HDAC7, CSTF2T, PMS2, ZNF91, RBM23, GAST, SMC6, NR3C2, ILF3, FSCN1,
PKP3, MAF1, TMEM254, EEPD1, PIN4, MITF, KBTBD12, HESX1, NUFIP1, MBNL3, TTK, DAZL, STK4, TNP1, ERBB3, TFPI, RUNX3, MAP4, MORC4, MIDN, DOCK11, RAD51D, NIP7, ITGAM, SERPINA6,
CNBP, DDX11L8, HNRNPF, RPS6KB2, CDC5L, TAL1, APEH, RBL2, SCIN, SP3, ZBTB10, PLK2, GNL2, TLK1, SPEN, PTCH1, FOXP2, NOL8, ZBTB42, WNT2, ERH, OSR2, TELO2, IFNA7, CDKN1B,
RPS19BP1, PPIL1, NUDT16, RNF111, POLH, IWS1, SSBP2, HAT1, CALD1, MSC, KITLG, TUBA1A, MAPK14, TEX10, NELFE, DDX11, CYP1A1, MAGEF1, LCN2, HAND1, SF3B4, SHQ1, ZBTB8A, CSTA, ACD,
RNF38, ZBTB5, PSG9, UBE3A, KPNB1, SP110, BYSL, SETX, ZNF83, SYNE1, XRN2, MORF4, ZCCHC7, HLA-DQA1, ENC1, MRC1, LEP, TGIF1, TERF2IP, SOCS1, CDKL5, PDGFB, JTB, MPHOSPH6, RPRD1A,
RPRD2, ZNF169, ZBTB45, MRPL36, DDX50, TRMT10A, GZMB, RPL23, RASSF2, PAX6, MTBP, PRF1, TRIM10, DTL, CDK10, HES4, THOC5, HBG2, KMT5C, SHMT1, HSPA1A, ALKBH2, PER2, BUB1B, NDN,
SCAF8, GEMIN8, TXN, CNGB1, TRIM26, LYAR, AEN, SCML2
